# cellular response to laminar fluid shear stress (GO:0071499)

Organism: Mus musculus
Source: miEAA, GO Annotations mature

microRNAs (1):
- mmu-miR-126a-5p
